Organism: Homo sapiens
Source: Harmonizome dataset CTD Gene-Chemical Interactions
Set type: chemical
Association: gene-chemical associations by manual literature curation
Measurement: association by literature curation

Genes (193):
ABCA1, ABCB1, ABCB11, ABCC1, ABCC2, ABCC3, ABCG2, ACP5, ACTA2, ACTB, AGT, AIFM1, AKT1, ALB, ALPL, ANPEP, APOA1, ARFIP1, ATF2, ATF3, BAD, BAX, BCL2, CAMK2A, CAMK4,
CAPN1, CASP3, CASP7, CASP8, CASP9, CAT, CCL2, CCL20, CCL5, CCN2, CCND1, CCR5, CDH1, CDKN1A, CES1, CLDN10, CLDN12, COL6A3, CRYAB, CSF2, CTNNB1, CTSB, CTSL, CXCL8, CYCS,
CYP27A1, CYP2C8, CYP3A4, CYP3A5, DDIT3, DES, DRD1, DRD2, EDNRB, EEF1G, EIF2S1, ERN1, F8, FABP3, FAS, FASLG, FGF7, FGFR4, FOXO1, FSHB, GGT1, GOT1, GPT, GSK3A, GSK3B,
HAGH, HEXB, HGF, HIF1A, HMOX1, HSPA5, HSPD1, ICAM1, IFNG, IGF1, IGFBP3, IL10, IL12A, IL12B, IL18, IL1A, IL1B, IL2, IL24, IL2RA, IL3, IL4, IL5, IL6, INMT,
IRAK1, JAK2, JUN, JUNB, JUND, KL, KLK1, KRT10, LDLR, LEP, LHB, LIF, LRP1, LTA, MADCAM1, MANF, MAP3K7, MAPK1, MAPK3, MAPK8, MGST1, MMP2, MPO, NFATC1, NFATC2,
NFATC3, NFATC4, NFE2L2, NFKBIA, NGF, NGFR, NOS2, NPHS2, NPPB, NR3C1, NR4A1, NUDT7, OTC, P4HB, PARP1, PDIA3, PDIA4, PKM, PLIN2, PPARG, PPIB, PPIF, PPP3CA, PRKCB, PRKG1,
PROC, PRR15, PSMB7, PTGS2, RELA, REN, RHCG, SERPINC1, SLC12A3, SLC25A3, SLCO1B1, SLCO1B3, SLCO2B1, SMAD2, SNAI1, SNAI2, SOD1, SOD2, SP1, STAT3, SULT2A1, TF, TGFB1, TGFBR1, TGFBR2,
TJP1, TNF, TNFRSF4, TNFSF10, TNFSF11, TRPV1, TTR, TXNIP, UMOD, UQCRFS1, VCL, VDAC1, VDAC2, VEGFA, VIM, XBP1, XPA, XPC

Gene set: Cyclosporine
Link: http://ctdbase.org/detail.go?type=chem&acc=D016572
